Torrance type platyspondylic dysplasia
Mus musculus, Rat Genome Database disease ontology annotations

An osteochondrodysplasia characterized by decreased ossification of the skull base, disc-like platyspondyly, short thin ribs, hypoplastic pelvis with wide sacrosciatic notches and flat acetabular roof, and short tubular long bones with metaphyseal cupping that has material basis in heterozygous mutation in the COL2A1 gene on chromosome 12q13.11.

Identifier: DOID:0111508
Synonyms: lethal short-limbed platyspondylic dwarfism, Torrance type; lethal skeletal dysplasia; Platyspondylic Chondrodysplasia, Torrance-Luton Type; platyspondylic dysplasia, Torrance-Luton type; Platyspondylic Lethal Skeletal Dysplasia, Torrance Type; Platyspondylic Skeletal Dysplasia, Torrance Type
Parent terms: is a thanatophoric dysplasia
Evidence codes: IMP mutant phenotype; ISO sequence orthology

Genes annotated directly (5):
- B4galt7 (beta-1,4-galactosyltransferase 7): ISO from ClinVar PMID:25741868
- Col2a1 (collagen, type II, alpha 1): IMP PMID:21538020; ISO from CTD; ISO from OMIM; 2 more
- Fgfr3 (fibroblast growth factor receptor 3): ISO from ClinVar PMID:10053006
- Col1a1 (collagen, type I, alpha 1): ISO from ClinVar PMID:25741868
- Dync2h1 (dynein cytoplasmic 2 heavy chain 1): ISO from ClinVar PMID:19361615
